Organism: Homo sapiens
Source: KEA3, STRING.bind library
Content: physical partners from STRING

Interacting proteins (73):
- PIK3CB (phosphatidylinositol-4,5-bisphosphate 3-kinase catalytic subunit beta)
- NCK2 (NCK adaptor protein 2)
- SHB (SH2 domain containing adaptor protein B)
- LCT (lactase)
- BCAR1 (BCAR1 scaffold protein, Cas family member)
- EGFR (epidermal growth factor receptor)
- PIK3R1 (phosphoinositide-3-kinase regulatory subunit 1)
- TYK2 (tyrosine kinase 2)
- CBL (Cbl proto-oncogene)
- ANOS1 (anosmin 1)
- CBLC (Cbl proto-oncogene C)
- PDGFRB (platelet derived growth factor receptor beta)
- JAK2 (Janus kinase 2)
- SH3GLB2 (SH3 domain containing GRB2 like, endophilin B2)
- CRK (CRK proto-oncogene, adaptor protein)
- EPS15L1 (epidermal growth factor receptor pathway substrate 15 like 1)
- PIK3R2 (phosphoinositide-3-kinase regulatory subunit 2)
- PTPN11 (protein tyrosine phosphatase non-receptor type 11)
- NCK1 (NCK adaptor protein 1)
- GRAPL (GRB2 related adaptor protein like)
- RAPGEF1 (Rap guanine nucleotide exchange factor 1)
- SHC1 (SHC adaptor protein 1)
- GRB7 (growth factor receptor bound protein 7)
- JAK3 (Janus kinase 3)
- NRP1 (neuropilin 1)
- EGF (epidermal growth factor)
- PLCG2 (phospholipase C gamma 2)
- ENTHD1 (ENTH domain containing 1)
- LRRK1 (leucine rich repeat kinase 1)
- CAV3 (caveolin 3)
- SRC (SRC proto-oncogene, non-receptor tyrosine kinase)
- PDGFA (platelet derived growth factor subunit A)
- GRAP (GRB2 related adaptor protein)
- SHC3 (SHC adaptor protein 3)
- VEGFA (vascular endothelial growth factor A)
- JAK1 (Janus kinase 1)
- SH3GL3 (SH3 domain containing GRB2 like 3, endophilin A3)
- STAT1 (signal transducer and activator of transcription 1)
- EPN3 (epsin 3)
- SHC2 (SHC adaptor protein 2)
- PDGFD (platelet derived growth factor D)
- EPN2 (epsin 2)
- STAT5A (signal transducer and activator of transcription 5A)
- CAV1 (caveolin 1)
- STAT6 (signal transducer and activator of transcription 6)
- RPS27A (ribosomal protein S27a)
- EPS15 (epidermal growth factor receptor pathway substrate 15)
- KL (klotho)
- PIK3CA (phosphatidylinositol-4,5-bisphosphate 3-kinase catalytic subunit alpha)
- STAT5B (signal transducer and activator of transcription 5B)
- SH3KBP1 (SH3 domain containing kinase binding protein 1)
- PDGFC (platelet derived growth factor C)
- EPN1 (epsin 1)
- PTPRQ (protein tyrosine phosphatase receptor type Q)
- ITGAV (integrin subunit alpha V)
- SHF (Src homology 2 domain containing F)
- SH3GLB1 (SH3 domain containing GRB2 like, endophilin B1)
- SOS1 (SOS Ras/Rac guanine nucleotide exchange factor 1)
- LCTL (lactase like)
- SHC4 (SHC adaptor protein 4)
- LRRK2 (leucine rich repeat kinase 2)
- FLRT3 (fibronectin leucine rich transmembrane protein 3)
- VEGFC (vascular endothelial growth factor C)
- CBLB (Cbl proto-oncogene B)
- STAT3 (signal transducer and activator of transcription 3)
- SH3GL2 (SH3 domain containing GRB2 like 2, endophilin A1)
- PLCG1 (phospholipase C gamma 1)
- KLB (klotho beta)
- GRB2 (growth factor receptor bound protein 2)
- GRAP2 (GRB2 related adaptor protein 2)
- CRKL (CRK like proto-oncogene, adaptor protein)
- PDGFB (platelet derived growth factor subunit B)
- SH3GL1 (SH3 domain containing GRB2 like 1, endophilin A2)

Kinase: PDGFRA (platelet derived growth factor receptor alpha)
